# H3K9me3 endothelial cell of umbilical vein hg19

Organism: Homo sapiens
Source: Enrichr library ENCODE Histone Modifications 2015
Set type: genes marked by a histone modification in a cell type, from ChIP-seq
Resource: http://genome.ucsc.edu/ENCODE/downloads.html

Genes (1995):
MIR548X, SNORA65, PCGEM1, RGS6, LRRC3B, CBLN4, SNORD116-16, PLGRKT, DEFB110, PGBD1, BRINP1, C1orf94, MIR3914-1, GLT1D1, BASP1P1, NLRP9, MIR519C, C16orf78, PTN, EIF1, LOC100130386, FGFR2, OR2G6, LINC02393, KRTAP19-8,
SGCZ, DDX18, ZNF732, TOX3, SNHG3, PIRT, ZNFX1, PSG10P, NDST4, ZFP37, LOC100128398, CLK4, C1orf74, KIR3DL3, ERC2-IT1, ANKRD30BP2, CDC14C, ZNF117, SPANXN2, TBL1Y, MIR3194, COXFA4, WDR49, LOC400655, MIR3689C,
HPYR1, RNF130, MAGEC1, PRR23C, MIR3064, LOC150185, MIR1469, PPP1R2C, PGBD5, PPM1F, ACTL8, PCDH8, MTUS2, SNORD116-21, MIR9-3, PCDHGB4, NKAIN3, TMEM121, KIRREL3, CLDN8, FZD9, ZNF397, MIR514A3, OR8H1, MIR545,
SALL1, SFXN1, KHDRBS2, LOC730441, LOC100192378, OR4F15, MIR4327, LOC339290, ZNF439, OR3A2, MIR3690, SMC2, ADARB2, MIR3974, ZNF256, SBF1P1, OR1D2, PLAG1, TFDP3, MIR519B, ZNF225, ATP9B, PRMT6, MYZAP, DSCAM-AS1,
LOC100132707, LOC255480, LOC283392, MIR379, ZNF836, FOXG1, RANBP6, B3GALT5, GLP2R, LOC151171, OR5T2, LOC100505912, SERPINA5, POTEA, MIR3169, OR4C6, LOC100128675, ERICH1, TMEM233, KISS1, HTR1A, FAM110B, OR4C13, MIR548Q, TECRL,
PID1, MAP1LC3C, ZNF649, KRTAP22-1, XKR3, LINC00051, PCDHGA1, IL5RA, IL12B, SEMA5A, RHOB, MOXD2P, ADARB2-AS1, EPHA3, MIR1247, SNORD116-24, CDH4, ZFHX4, LOC440117, OR8I2, OR5AP2, OR11H4, RPL38, LOC100505835, TAFA5,
ZPBP2, VGLL2, MAF, GPR139, C5orf47, LINC00487, LINC00323, PCDHGA4, PCDHA8, GPC2, LOC100506650, LOC339822, MIR4778, ADAMTS2, EGFL7, CNTNAP4, MIR4297, ALKAL2, CES5A, ERV3-1, LOC100505738, LRRTM4, ZWINT, RHBDD3, PNPLA4,
TSG1, GAS7, GREM2, RPS7P5, OR4K14, ZSCAN18, SORCS1, BAGE4, RPP30, PDILT, KCNIP3, LOC442132, DIRAS2, RPL3, MYO3A, GOLGA3, CYP4F29P, MAGEA5P, EPS15L1, MIR4770, LOC440173, GMNC, OR12D2, PAPPA, TTTY12,
SNORD116-10, MTRR, ZNF606, OR2T29, SNORD25, MYCN, TAF7, KRTAP10-1, SOX11, SRD5A2, AMN1, ATXN7L3B, PRSS37, GAB4, TASOR, OR2T34, ZIC5, OR8H2, ADAM6, SMOC2, ZNF585A, PCDHA5, EIF5A2, ZNF773, C1orf52,
XIRP2, MGC16275, LRATD1, MIR3175, VSTM2A, LOC440563, SNORD109A, OR2AK2, MIR548Y, PCDHB6, B3GALT5-AS1, OR6P1, MIR346, SNORD115-48, DHCR7, LOC100506421, LINC00290, FLJ42102, HULC, GBA3, PRSS58, MED7, OR2M7, LHX8, AURKA,
OR1S2, MIR134, OR2J2, LINC01630, DEGS2, TOX2, LOC91948, ZNF814, LOC144742, GABRB3, MRPS11, ZNF506, MAGEC2, ZFR2, FLJ46300, POLG2, MIR1197, SATB1, LOC100288346, GABRA2, PSMB7, FAM184A, UGT2A3, PAX7, IL3RA,
PCDHA2, MIR1324, FGF9, LOC100124692, ONECUT1, SUMO3, OR1E1, LY86, ZNF829, EDN3, ZNF605, MIR3916, SPSB1, ALK, RERGL, OR8U3, LOC285401, SPHKAP, P2RX5-TAX1BP3, SERPINA6, LINC02915, FOXB1, OR8U8, BEND5, DMRT3,
TSSK6, MCC, MIR651, OR4C15, LINC00485, CCR6, OR2L3, OLFM4, OR2M4, LOC100506994, GC, PCDHA1, ZNF613, ZNF559-ZNF177, OR13G1, KLKB1, MIR383, UNC13C, SNAR-H, GJB3, RAD21-AS1, LINC00299, APBB1IP, SLC22A1, LOC340515,
EBLN3P, FILIP1, STK38L, CFAP90, FGF13, OR1M1, PRRG3, P4HA3, ZNF717, ANKRD30BL, UQCRFS1, TENT5D, IGF1, LOC100507377, ZNF595, OR3A1, UBE2NL, OR2T3, CHEK2P2, ADCY8, TRIM32, SDF4, LOC646214, CXXC4, AHCTF1,
ZIM3, HNRNPKP3, MIR21, COMMD5, OR4Q3, ABCA9, OR4A5, ANPEP, TMEM132C, ZNF75A, ZNF615, PCDHA10, MIR3201, EP300, SLC35F3, DUSP6, BAGE3, SNORD115-33, GRM6, CALM3, DHX36, LOC728558, CEP41, C10orf88, ZNF280D,
MAB21L2, SNORD115-24, IGSF9B, TTC5, PODXL2, PEG10, PENK, PTPRT, KIR2DS4, NMUR2, LILRB4, RGPD4, TSPY8, ZNF568, OR2T1, OR5D14, CNTNAP5, THBS1, BAGE2, SNORD116-18, IER3, SLC22A2, REG1B, LOC100129345, SNORD116-17,
POTEH, LOC100379224, OR1B1, CYP26B1, PRAMEF11, EWSR1, SNORD115-44, FYB2, TTYH2, LOC152742, MIR4500, ZNF724, MIR4275, CD1C, HSPA2, ZNF107, ZNF528, MIR218-1, LINC00320, SNORA11B, FNDC3A, MYADML, MIR3123, OR13C4, ZNF551,
LOC154822, LOC100128164, RNF20, FASTKD3, MIR136, DNER, SNORD109B, NRSN1, ZSWIM7, IGSF1, CXorf51A, OR56A5, SNORD116-15, HTR1E, PABIR2, KLF6, LCE3E, AFG3L1P, WDR72, ZNF133, FPR3, MIR518C, CNTN5, OR1G1, USH2A,
BRD1, MDGA2, SLCO3A1, REG1CP, GLYATL2, OR2B11, LOC100129662, ZFP3, OR6K2, OR5T3, SLC22A3, SFI1, PTPRN2, CRISP1, MIR767, LPA, MIR510, ZNF37A, GLRA2, SNORD115-45, LOC100130581, CECR7, CDIP1, GJB4, LOC100128714,
MC4R, CYP4F35P, OR4C12, MYH4, HS3ST4, ZNF792, FZD10, ST20, VCF2, DLGAP1, TBX15, MIR3910-2, ZNF304, VAMP3, NLRP8, MRGPRG-AS1, RNF32, ALG10B, MIR504, TMEM18, FZD2, SERPINA13P, PAK3, TIMD4, MIR524,
LOC100130849, DAB1, SERPINA9, DDX5, LOC388276, RPS4Y2, B3GALT1, SNORD115-34, GUCY1A2, MAP2K3, POU3F3, USP17L6P, NEFH, DMRTA2, MIR154, LACTB, XKR4, MIR4317, MIR548F3, CA10, P2RY8, LINC01550, OR51A7, LOC100506274, KCNK10,
TPTE2, HPVC1, ZNF835, PCDHB16, TUBGCP4, CRIM1, MSR1, SACK1G, MIR3920, SNORD116-23, LRRC4C, MIR3648-1, LINC01530, OTUD1, KLRC1, PRINS, XYLT1, AACSP1, SHANK2, ZNF512, ZNF222, MCL1, OR4K13, ZNF578, FAM163A,
LOC644554, MIR3689A, KBTBD3, SEL1L, CTNNA2, TRPC5, MTNR1B, LCE3C, LCE4A, PTF1A, LINC00488, MIR520A, GPR174, ZNF549, SNURF, LOC285878, USP44, ZNF432, LOC100526771, DDX3Y, PRDM9, OR5AS1, ESRRG, LOC389023, KRTAP19-3,
KHDRBS3, ANKRD54, PKHD1, MIR4251, ZNF441, LOC100507217, LOC100506122, PAPPA2, OR8K5, LCE1B, DSCAM, DEFB112, KRTAP10-9, LOC90246, AQP4, PHKG1, LOC100533997, ZNF271P, ZIM2, LOC100505715, CD5L, PCDHB15, TRIML2, KRTAP20-3, LCN8,
SERPINE1, MYH8, MIMT1, SNORD115-42, RAD21, LOC284801, LOC283738, SNORD30, ATF4, SORCS3, KIAA1217, CRISP3, MIR890, TBC1D3, MIR153-2, SNORD139, PEG3, SRSF1, IGFL4, CYP2C19, TMEM220, FIBIN, ZNF155, FOXF2, CAPN6,
ZFP69, NPSR1, MIR3689D1, ZNF443, TTTY18, ZNF681, ZXDA, PCDHGA9, KLHDC7A, KAZN, GASK1A, MIR4508, MIR485, MIR509-1, PRAMEF17, OR2W5, TMEM114, MIR4760, GBE1, MIR3664, TPRG1, SNORD115-4, LOC399708, SNORA70G, LOC100505806,
CD96, ANKRD30A, VIPR2, PCDHGA6, TSPY3, TFAP2A, OR2T2, SLITRK6, ZNF480, MIR3605, OR4M1, ZNF679, MIR892A, MIR124-2, CDRT7, NEAT1, ZNF684, TMEM44, AMOT, PLEKHA5, ANKRD20A9P, DMAC1, LOC100505817, GAS1, TAFA1,
KRTAP10-5, PRDM2, CAPN13, PCDHA13, IFT27, TAS2R1, MIR127, ZNF321P, OR5W2, CSMD2, MIR126, TUG1, LOC145845, NLRP5, API5, MIR526B, VAC14, FCRL2, NXPH1, NTRK3, NLRP3, KCNH8, PCDHA12, LOC100506433, KIR3DL1,
SILC1, CHCHD2, SEC62, RTL1, PCSK2, MIR4689, SDR16C5, DTHD1, MIR921, LCE3D, LOC401164, ST6GAL2, SLC45A2, SLC5A12, MIR4255, YPEL3, CAMSAP1, SNHG1, ANKRD30B, LCE1C, HCRTR2, FAM50B, MRGPRG, KRTAP19-2, SNTG2,
TTTY20, ZFP69B, DLGAP2, OR4A47, P2RX5, NLRP4, PCDHGA8, FZD10-AS1, PCDHA4, CYP2E1, MIR508, LCE2A, OR2G2, KDM3B, SNORD115-29, LINC00583, LYPD3, CT83, MIR3924, TFAP2D, OR5T1, MIR520F, TUSC7, CPLX2, B3GALT6,
ZNF138, OR2M2, SNORD29, OR2M1P, ZNF708, SNORD115-37, CDCA4, GABRB2, FUT9, GABRG3, GJB5, MIR514A2, MIR3687, KRTAP12-4, SNORD115-28, MIR4764, HNRNPCL1, ZNF257, OR2T5, LINGO2, OR5D16, NETO1, DCX, PIWIL1, MIR498,
CDH7, FAM30A, LOC148824, SNORD115-41, SNX16, GABRG2, LOC100506810, CDH26, PLAC4, LOC401463, GRIA1, SNORD12B, SIRPD, ADGRD1, WNT7A, NLRC5, OR4K1, RGMA, MIR323B, SNORD115-26, SNORD138, NDUFS4, ASPA, OR8K1, OR10H4,
SNORD116-22, DPP6, CASP2, CASC16, MIR548I4, RBMY2FP, PROX1, LOC340107, ZNF678, XDH, LOC645949, UBE3A, MIR4329, ZNF572, KCNJ18, OR8K3, CIMIP4, STAG3, GJA4, PPP1R2B, LSAMP, SNORD116-11, SRD5A1P1, OR5D18, FNDC1,
IFT88, ZNF582, CPXCR1, SPANXN1, TOLLIP, C3orf85, PPDPFL, OR7C2, ZNF540, MIR526A2, MTNR1A, LOC148189, MIF-AS1, LOC284395, SNORD115-38, AMELY, ZP4, CHST9, RORB, ZNF135, LINC00670, METTL8, RBMY3AP, GNL3L, MIR507,
OR4C3, ZPBP, LOC100129138, ZNF529, ZNF268, TTTY22, SOCS7, BCHE, RANBP17, ZNF502, TMPRSS11F, C15orf40, ZNF816, ZNF559, MRPS9, TMEM185B, LOC286114, MIR526A1, ZNF567, LHCGR, MIR888, OPN1SW, KLHL9, MIR105-2, ZIC3,
ZNF616, NR1I3, SGCE, ZNF471, LINC03103, ELOA3P, ZNF780B, CHL1, OR2M5, ASB18, TTTY11, RNF32-DT, PAX9, CLEC5A, TTTY10, LOC100270679, CTBP1-DT, KLHL35, PWARSN, VSTM2B, HGC6.3, LOC440970, PCDHGA2, C1RL-AS1, MIR3938,
OR51F1, CYP19A1, OR4X1, SHANK3, MIR4786, HSFY1P1, OR8J3, CD300E, LRRN1, KIR2DL1, ZNF682, EDN1, ST8SIA2, TAOK2, ZFP42, OR10H3, LOC503519, LARGE1, PAXX, AJAP1, ZNF562, ZIK1, SIRPB1, OR1C1, CSMD1,
VWC2, ZNF382, GRXCR1, MIR656, TRIM58, SKP1P2, OR4N2, FAM218A, KLF14, MIR512-2, OR4C11, MLC1, PTPRD, KRTAP19-6, ZNF350, FMN2, LOC100130264, PLD5, TRIM71, ZNF793, LINC00251, NDUFA6, KHSRP, TTTY13, OR5AK2,
LINC00221, CFAP47, LOC730811, ZNF876P, MIR4719, H4C8, MACROD2, RPSA2, PWWP3B, SLC7A10, MIR433, GRIN3A, OR4L1, FSHR, FMR1NB, MIR708, MIR873, SNORD116-13, RALYL, LOC285593, CNTN6, FBXO15, LOC100506013, NADSYN1, MARCO,
LRRC38, LOC389493, PRAMEF20, MTMR1, FAM133A, LOC100128946, TTC3P1, PCP4L1, LPAL2, LOC400680, ODZ3, PEG3-AS1, LOC285627, CRNDE, PWAR5, CDC27, LINC00273, USP43, CYSLTR1, TTC34, MIR432, LINC00951, KCNIP4, CDH9, TPO,
OPCML, MIR1323, LOC100505619, ZFP2, SPRNP1, LILRA1, PCDHGB3, MYH2, MIR4300, IRF4, FMR1-AS1, MUC16, LOC728716, LOC93432, DHX40, LHX2, ELMOD1, MIR380, LOC100130331, AKAIN1, ZNF534, SPRY3, SPATA22, TRIM44, ITPRID1,
FAM170A, FOXO3B, SNORD116-28, OR2T11, MIR4318, SNORD115-32, LINC02145, MIR488, MIR431, MIR4490, LOC440518, ZNF415, PITPNC1, LINC00293, ZNF566, P2RY10, LOC441177, DNAH9, FMR1, OR51G1, PHC2, FRG1BP, PXDNL, ID4, FLJ31662,
LOC100506012, MYH1, DNAAF5, SPACA7, GABRA5, LOC282980, LOC648740, ZNF137P, KIR3DL2, CD1E, KRTAP7-1, KRTAP27-1, OR3A3, MIR4533, PER3P1, MIR548T, P2RX2, LOC728752, LOC255130, OR5D13, KRTAP23-1, POP4, LOC339788, PRRC1, LOC100628307,
OR6K6, OR4C46, FBXO7, LINC01194, ZSCAN29, NRXN1, MIR512-1, C19orf18, OR4D5, LOC100505964, SNORD31, CSTF1, ELOA3BP, ZNF280B, MORC1, RPA2, LINC00308, GSC2, KRTAP24-1, CNTN4, BOD1L1, SERPINA4, USF1, CYLC1, LOC100287846,
B3GAT1-DT, MFAP3L, DELEC1, REREP3, AUTS2, CDH6, ADAM29, LINC00442, PSG11, SPAG17, OR2T6, LINC00317, MLLT10P1, MIR4432, OR7E24, SDK2, LOC440300, ESRG, ZNF14, MIR4458, ZNF383, LOC284379, ADRA2A, CD300C, LOC100130950,
LOC285629, MIR3170, NDUFA13, ZNF879, FSIP1, ESR2, LOC386758, LOC100506050, ZNF577, DDX19B, MIR506, ZNF189, BIRC8, LINC00304, TIPE3, SLITRK4, NELL1, ZNF177, TEKT4P2, KIF25, SERPINA12, LOC116437, TSPEAR-AS1, CADM1, LOC392364,
DUX4L4, ZMYM6, MIR663A, CCT8L2, ZNF18, CD53, LHFPL1, EYA1, PIGG, PCDHGA11, LCE1F, PSG3, OR4A15, GPR149, SLC5A7, ARHGAP39, CBR1, ZNF35, CDH12, KCNIP4-IT1, GPR65, ZNF536, PCDHB3, PCDHB5, OTOL1,
MIR2053, CSNK2A2, ERVV-2, ZNF274, RBMY1F, PCDHB18P, NLGN4X, ID3, LOC285501, OR51S1, ADCY2, SNORD107, CRCT1, SYCP2, IRX2-DT, OR2G3, LOC494127, TENM4, OR6F1, CXorf51B, PCDHGA3, LOC158696, CRISP2, BHLHE22, SNTG1,
ARAP2, MIR892B, SNORD115-8, NLRP13, C6orf118, LOC100129055, DEFB133, KRTAP20-4, ALG12, ZNF663P, ACTG1, MIR3667HG, KRTAP22-2, MIR299, DEFB113, KIF2B, TNC, PASD1, PLCZ1, OR2Z1, KIR2DL3, MIR4715, PCDHGB7, LOC729121, ZNF735,
ZCCHC7, ZNF510, GP2, CRELD2, CFAP52, NXPE1, ZNF300, ZNF419, PCDHGB6, GRIK1, SNRPN, MIR3910-1, OR3A4P, SNX8, GRIN2A, TCL6, OR10K1, CHRM3, UGT2B17, LOC90499, SNORD115-3, GAD2, LINC00305, RHAG, RUSC2,
LOC90834, TRIM64C, OR4F6, ACOT12, MIR4471, PCDHGA5, TIMM21, CEP15, ZNF558, ROCK1P1, PAX5, LIAT1, OR2T27, ZNF527, SNORD28, HRH2, MIR3914-2, ZSCAN30, FN3K, EXO5, OR2T12, PLXDC2, ZNF132, LOC100288255, CSTL1,
OR8H3, MUC7, AASDHPPT, CALN1, TEKT4, FAM238A, OR4N5, ZFAS1, FAM47A, HOXB13, PRKG2, MIR548F4, CNTN3, EXD1, RYR2, CD1B, DPRX, F9, ATP10B, NCOR1P1, KRTAP8-1, MIR3177, MIR514B, PNLIP, TUBA3C,
OR10H2, RBMXL3, KRTAP19-1, CEP95, MIR4675, ABCA11P, TBC1D3F, SLC15A1, ZNF211, USP29, POTEC, SLC5A8, MIR1305, OR2T8, COL23A1, TNK1, OR8U1, FAAH, FAM13C, TRHDE, SELENOK, SNORD116-29, CTBP1, SPMIP7, SUN5,
LINC01446, NKAPL, ST20-AS1, LINC02872, TENM2, ZNF417, SERPINA7, CD300LB, THSD7B, OR4F13P, HNF4G, CYP17A1, MIR3167, FOXA1, SLC25A24, MIR4454, LOC100128505, OR7E5P, LOC100129520, PSG6, LYPD5, MYO16, PHF2P1, VN1R5, DCAF17,
ACTR8, PRKAR1B, LILRP2, RPL10L, MAGEE2, OR51A2, SNORD115-39, MIR521-2, FLJ46257, LOC100287010, SPANXN3, GNPDA2, SNORD115-7, AA06, TAC1, MC3R, MBD3L1, OR2T33, LINC01193, ZBED4, LOC339685, RHOV, MIR5047, LOC255512, KRTAP19-4,
MIR595, LOC441666, RPL12, MIMS2, PRAMEF2, SLC22A15, KPLCE, OR2T35, ZNF583, LOC100506195, MIR3689D2, CBLN2, SNORD116-20, NBPF22P, ELFN1, PAR1, ALG10, RFX7, KRTAP26-1, MIR1297, MIR4634, ARL5B, BACE2, BAGE5, MAN2A1,
MIR516B2, TMEM132B, OLAH, FAM43A, OR1E2, LIPI, CNKSR2, LINC00244, ADAM12, LOC100859930, DCC, CDIN1, ACP1, LOC100506930, MIR147A, OR4K5, CYP4F24P, LOC100499467, ZNF614, PDE4DIP, LOC389458, PCDHA3, ZBBX, HPGD, IGSF21,
MIR514A1, GABRG1, SHISA9, KRTAP11-1, DPPA2, ROBO2, ZNF71, SLC1A1, LOC729506, MIF, ZNF404, PCDHB7, MIR518B, SNORD64, SI, FAM135B, BARX1, OR51G2, SNX18, ADAMTS16, TAS1R3, SNORD115-43, TRIM42, LINC02897, LOC100507433,
OR4C45, MIR520B, LRSAM1, LOC100329135, SNORD115-27, SNORD116-19, MAP10, LOC286184, OR9A4, CEP72, MIR592, MIR658, BCORP1, PCDHB11, TNFSF9, DCAF4L2, SNORD12C, LCE6A, MIR374A, OR14I1, GRIA3, FAM110C, ANKRD62P1-PARP4P3, ZNF599, CD300LD-AS1,
MIR323A, KDM3A, CADPS, SERPINI2, NAP1L3, LINC00473, CHCHD7, MIR520E, GHSR, TBX22, REG1A, VIM, GALNT13, ACYP2, ZNF736, PCDHB17P, SNORD116-27, HYI, LOC646627, FLJ35282, MIR3689E, CYP4V2, DBX1, OR4C16, MAS1,
SLC22A12, LOC649395, FAM197Y2, MIR3197, MROH7, THEM4, RBMY1A3P, MIR603, LOC440040, MIR1301, AGTR2, LOC340094, LINC00474, CBLN1, SPRR3, BPIFA2, DPPA4, ZNF264, FOXQ1, ZNF496, ZNF850, FSTL5, AATF, C8A, SNORD115-5,
NTNG1, IGSF5, TRIM59, ZNF542P, C10orf90, TDRG1, KCTD3, LRP2BP, ADRA1B, KCNA3, KIR3DX1, IGFBP7, MIR1281, OR5L2, LOC286177, ZSCAN1, OR11L1, TSPY4, ZNF140, ZNF420, CCT6A3P, TTLL2, SLC25A51P1, PROM2, SNORD115-2,
PAH, LOC401074, LINC00469, KRTAP20-1, TDRP, PCDHGA12, PPARGC1A, MYT1L, ZNF329, LOC729862, CTNND2, OR4K2, MAGEA10, OR51F2, OR4X2, MC2R, LOC255025, OR5M11, NOS3, ZNF501, ZNF32, TEX22, PTH2R, OR11H6, MIR668,
OR2C3, NSMCE4A, MIR509-2, PPP3R2, CCN2, ASTN2, LOC254559, TRIM51, MIR411, VN1R1, PNLIPRP2, PURPL, LOC285626, TSHZ3, SLC3A2, OR7D4, MIR3610, GLRA3, FSCB, PRR32, SLITRK3, DEFB114, KRTAP10-8, ZNF676, BBOX1,
LINC00421, NSG2, MIR3612, RFPL4A, ACSM5, MIR509-3, GABRA1, LOC401320, ZNF841, SNORD115-25, MIR378D1, TAFA2, GLRA1, LOC646813, PCDHGB8P, ZNF416, CD7, TFAP2B, SLITRK1, CYP2C9, HDAC4, SNORD115-1, COX7C, ATP10A, KCNH1,
SLITRK2, GCSAML, PKDREJ, OR14A16, SH3YL1, LOC100128496, LOC642236, GABRA6, MIR622, LINC00307, TUBB8, N4BP3, VENTXP7, CCL14, SHISA6, RP1-177G6.2, KIRREL3-AS3, SNORD27, UGT2B15, LINC00052, SNORD115-47, TRIML1, ZNF737, ANKRD20A11P, ZNF124,
SLC66A1LP, OR2W3, LRTM1, POU3F4, FLJ36000, LEP, DIO2, WBP2NL, MIR4264, OR2T10, EIF3IP1, DIO3, LOC284215, FRMD1, MIR876, MIR4535, SALL3, SNTN, OR5M8, LOC100506422, LOC645166, ZNF154, CYP7B1, ZNF772, SNORD43,
ZNF776, OR1L4, HSP90AA4P, SLC15A4, LCE1D, ZNF790, MIR4713, ZNF610, RAN, GRM7, ADAMTSL3, GALC, LRRTM1, MGAM, LOC100506730, PAR4, C16orf82, ANKS6, ZNF10, FMO9P, ASCL1, ZNF492, MYCNOS, TIAM1, OR8J1,
GLDN, PCDHB8, LOC100506888, DACT2, TENM1, LOC387895, FANK1, MIR4268, PI4K2B, LOC440900, LRRC3, GYG2P1, MIR99A, SNORD12, LOC100101266, REG3G, CYP4F12, HEPHL1, LCE3B, CNTNAP2, PCDHGB2, CRLF2, SPATA31D1, MIR302F, ELOA2,
PCDHGA10, SLC1A6, LOC643955, MIR4272, ZNF33A, PDPN, CYP4F3, CD47, LILRA2, CRIPTO3, SNORD115-40, LRRTM3, LOC100132273, SNAR-I, KRTAP10-7, PNLIPRP1, OR4N4, SNORD115-6, MIR1283-1, LOC100130155, OR1A1, GRK1, LOC100132352, LCE3A, SNORD108,
ZNF345, RCC1, OCA2, ZNF749, ZNF221, PC, KRTAP10-4, PARP8, SNORD116-25, MKRN3, GALNT14, SIM1, KPRP, TTTY19, SPRR4, PSG9, OR10X1, ZNF461, SNORD115-36, OR11G2, MIR561, MIR4278, MIR3620, MROH7-TTC4, SPANXN4,
OR14C36, PCDHGB1, UBE2QL1, C15orf32, SYT10, FSHB, PCDHGB5, LOC641367, CFAP107, MGC45800, DUSP22, ZNF454, MIR4290, TMEM132D, ZNF470, FEM1C, LOC100506585, ICE1, OR10Q1, HSP90AB2P, HMGB4, SRSF6, LOC285692, SHH, AMN,
CCDC166, HSP90AA6P, NWD2, LOC285441, ZNF680, SNORD26, ZNF248, LOC285375, ZSCAN20, PCDHA6, PRIM2, LOC440041, ZNF626, LOC147670, MIR32, OR4K15, MYH3, ZNF550, ACTL9, CLEC9A, SNORD83B, OR51A4, PSMB6, SNORD123, MIR520C,
OPRM1, CELSR1, MIR496, KCNK9, CENPBD1P, ZNF200, ISL1, MIR4276, CENPI, SNORD115-9, LRG1, OR11H2, LOC339298, NTRK2, MIR105-1, NLRP11, SNORD115-35, STX2, MIR3689B, MGA, PPP1R3D, MIR3689F, ANKRD26P3, KRTAP19-5, DPP10,
ZNF429, LOC729678, SPATA19, WDR74, KRTAP19-7, MIR758, DUXA, OR4K17, SNORD116-26, C17orf100, LOC647107, GYPC, ZNF141, ZNF530, CDH10, LOC619207, OR4M2, OR4A16, LRIF1, DNASE2, AGGF1, OR10Z1, MIR541, CSTF2, ZNF8,
LOC100506172, CCN1, OR51T1, SNORD116-14, CIART, MORC2, LINC00410, OR2L2, OR6N1, MIR663B, DCHS2, LOC100128554, KLF1, SNORD115-31, LOC120824, SERPINA10, RNF175, RSAD2, MIRLET7C, CPS1-IT1, MIR2113, GLS2, LOC400620, H3C6, TRIM48,
GDA, TP63, SERPINA3, MIR615, PRAMEF12, KAAG1, ZNF883, LOC641746, ZFP30, CDH18, LOC285577, NPTX2, KRTAP20-2, LOC727915, ZSCAN12P1, SNORD116-12, SNORD115-30, OR2T4, ZNF134, SERTM2, EPHA6, ZNF594, LOC285889, SPATA31H1, OR2L8,
CDH8, CSF2RA, SPDEF, CCDC60, PCDHB10, ZNF273, ZNF799, FLJ25363, OR5M10, SNRPB, LOC441601, ST20-MTHFS, REG3A, IL9R, USP9Y, DMRT2, LOC100507206, MIR4697, C8B, LOC647012, DRD1, GUCA1C, SH3GL3, LOC284408, SERPINA11,
MIR377, SNORD83A, GABRA3, TRANK1, CYLC2, CAPZA3, TMED1, MIR4705, RCVRN, DCDC1, DKFZP566F0947, OR4S2, OR52R1, BCL11B, KRTAP15-1, MIR4273, LOC100132526, CRBN, ZNF826P, SERPINA1, SMAD3, ZNF43, TARM1, TIGD7, LOC148145,
OR2M3, ZNF418, PCDHA7, GALR1, TPRXL, MIR518A2, OR5AR1, SNORD22, ZNF181, C10orf67, HCN1, ANP32CP, LINC00955, HS3ST2, RPRM, TTTY16, REEP3, FLJ33581, MIR1257, MED31
